DNA translocase activity
Arabidopsis thaliana, Gene Ontology annotations

Generation of movement along a single- or double-stranded DNA molecule, driven by ATP hydrolysis.

Identifier: GO:0015616
Parent terms: is a ATP-dependent activity, acting on DNA
Aspect: molecular function
Evidence codes: IBA biological aspect of ancestor

Genes annotated directly (2):
- RAD54 (DNA repair/recombination protein): enables, IBA
- CHR24 (chromatin remodeling 24): enables, IBA
